Organism: Rattus norvegicus
Source: SMPDB, Enrichment Map gene sets
Note: members projected from human orthologs

Genes (26):
Jun, Stat6, Fos, Stat3, Map2k4, Csnk2a1, Plcg1, Hras, Raf1, Elk1, Egf, Egfr, Map2k1, Mapk3, Sos1, Grb2, Stat1, Srf, Prkca, Stat2, Prkcb, Rasa1, Mapk8, Jak1, Shc1,
Map3k1

Pathway: EGF Signalling Pathway
Identifier: SMP0063810
